Pharyngeal marginal cells, Embryos
Caenorhabditis elegans, singleCellBase

Papers: C. elegansA lineage-resolved molecular atlas of embryogenesis at single-cell resolution
Tissue: Embryos

Markers, PMID 31488706 (3):
- agr-1 (Agrin)
- pax-1 (Paired box protein 1 homolog)
- ttx-1 (Homeobox protein ttx-1)
